metallocarboxypeptidase activity (GO:0004181)
Homo sapiens, miEAA, GO Annotations indirect mature

microRNAs (427):
hsa-miR-1285-5p, hsa-miR-6827-3p, hsa-miR-383-3p, hsa-miR-6843-3p, hsa-miR-4498, hsa-miR-19b-3p, hsa-miR-6769b-3p, hsa-miR-550a-3-5p, hsa-miR-30b-3p, hsa-miR-6771-3p, hsa-miR-2909, hsa-miR-1972, hsa-miR-4271, hsa-miR-8064, hsa-miR-373-5p, hsa-miR-6791-3p, hsa-miR-6779-5p, hsa-miR-4649-5p, hsa-miR-2110, hsa-miR-4535, hsa-miR-5008-3p, hsa-miR-665, hsa-miR-215-5p, hsa-miR-493-5p, hsa-miR-7113-3p,
hsa-miR-4645-5p, hsa-miR-1287-5p, hsa-miR-6787-3p, hsa-miR-450a-1-3p, hsa-miR-375-3p, hsa-miR-3612, hsa-miR-8062, hsa-miR-3202, hsa-miR-623, hsa-miR-7110-3p, hsa-miR-4763-3p, hsa-miR-455-3p, hsa-miR-330-3p, hsa-miR-3183, hsa-miR-6867-5p, hsa-miR-365a-5p, hsa-miR-362-3p, hsa-miR-6133, hsa-miR-4436a, hsa-miR-30c-5p, hsa-miR-2467-3p, hsa-miR-6515-5p, hsa-miR-7111-3p, hsa-miR-8055, hsa-miR-498-5p,
hsa-miR-3689a-3p, hsa-miR-6746-5p, hsa-miR-9-5p, hsa-miR-30e-5p, hsa-miR-1295b-3p, hsa-miR-7847-3p, hsa-miR-4514, hsa-miR-6516-5p, hsa-miR-4775, hsa-miR-6128, hsa-miR-6512-3p, hsa-miR-3916, hsa-miR-302f, hsa-miR-4716-5p, hsa-miR-548e-5p, hsa-miR-4726-3p, hsa-miR-1252-3p, hsa-miR-3662, hsa-miR-508-5p, hsa-miR-6736-3p, hsa-miR-6834-3p, hsa-miR-4494, hsa-miR-527, hsa-miR-30c-2-3p, hsa-miR-4784,
hsa-miR-150-5p, hsa-miR-1297, hsa-miR-6758-5p, hsa-miR-7703, hsa-miR-6804-3p, hsa-miR-3926, hsa-miR-548ah-5p, hsa-miR-548c-3p, hsa-miR-25-3p, hsa-miR-92b-3p, hsa-miR-4302, hsa-miR-6788-5p, hsa-miR-590-3p, hsa-miR-423-3p, hsa-miR-1976, hsa-miR-4481, hsa-miR-4740-3p, hsa-miR-6715a-3p, hsa-miR-6738-5p, hsa-miR-1271-3p, hsa-miR-5002-3p, hsa-miR-30c-1-3p, hsa-miR-520h, hsa-miR-6883-5p, hsa-miR-4524b-3p,
hsa-miR-6734-3p, hsa-miR-6739-5p, hsa-miR-432-5p, hsa-miR-4701-5p, hsa-miR-6844, hsa-miR-4492, hsa-miR-4797-5p, hsa-miR-650, hsa-miR-148b-3p, hsa-miR-6859-5p, hsa-miR-7157-3p, hsa-miR-499b-5p, hsa-miR-3690, hsa-let-7d-5p, hsa-miR-501-3p, hsa-miR-4736, hsa-miR-3154, hsa-miR-8485, hsa-miR-23b-5p, hsa-miR-4723-3p, hsa-miR-21-3p, hsa-miR-1296-3p, hsa-miR-5584-5p, hsa-miR-4451, hsa-miR-502-3p,
hsa-let-7g-5p, hsa-miR-5196-5p, hsa-miR-6808-5p, hsa-miR-4747-5p, hsa-miR-202-5p, hsa-miR-6864-3p, hsa-miR-6877-3p, hsa-miR-98-5p, hsa-miR-3622b-5p, hsa-miR-1247-3p, hsa-miR-5094, hsa-miR-4534, hsa-miR-4469, hsa-miR-92a-3p, hsa-miR-4728-3p, hsa-miR-6810-3p, hsa-miR-4649-3p, hsa-miR-1258, hsa-miR-99a-3p, hsa-miR-5001-3p, hsa-miR-6772-5p, hsa-miR-6845-3p, hsa-miR-155-5p, hsa-miR-6811-3p, hsa-miR-214-3p,
hsa-miR-939-3p, hsa-miR-4695-5p, hsa-miR-3667-3p, hsa-miR-4722-5p, hsa-miR-550a-5p, hsa-miR-7106-5p, hsa-miR-6879-3p, hsa-miR-3689d, hsa-miR-5187-3p, hsa-miR-3913-5p, hsa-miR-4465, hsa-miR-4293, hsa-miR-3151-5p, hsa-miR-1207-5p, hsa-miR-3190-5p, hsa-miR-204-5p, hsa-miR-4745-5p, hsa-miR-17-5p, hsa-miR-576-5p, hsa-miR-5197-3p, hsa-miR-129-5p, hsa-miR-26a-5p, hsa-miR-379-3p, hsa-miR-4727-5p, hsa-miR-138-5p,
hsa-miR-6852-5p, hsa-miR-6847-3p, hsa-miR-372-5p, hsa-miR-6871-5p, hsa-miR-7855-5p, hsa-miR-4529-5p, hsa-miR-371a-5p, hsa-miR-6780b-5p, hsa-miR-3185, hsa-miR-4673, hsa-miR-9500, hsa-miR-1914-3p, hsa-miR-4489, hsa-miR-518a-5p, hsa-miR-6733-5p, hsa-let-7b-5p, hsa-miR-6819-3p, hsa-miR-6780b-3p, hsa-miR-4537, hsa-miR-5194, hsa-miR-6884-5p, hsa-miR-182-5p, hsa-miR-340-3p, hsa-miR-6780a-5p, hsa-miR-4725-3p,
hsa-miR-5581-5p, hsa-miR-8052, hsa-miR-30a-5p, hsa-miR-140-3p, hsa-miR-615-5p, hsa-miR-6851-5p, hsa-miR-6880-5p, hsa-miR-4780, hsa-miR-6849-3p, hsa-miR-520g-3p, hsa-miR-5704, hsa-miR-152-5p, hsa-miR-616-5p, hsa-miR-7160-5p, hsa-miR-5007-5p, hsa-miR-3135a, hsa-miR-15a-3p, hsa-miR-4728-5p, hsa-miR-214-5p, hsa-miR-1271-5p, hsa-miR-6797-5p, hsa-miR-23a-5p, hsa-miR-6881-3p, hsa-miR-4715-3p, hsa-miR-7150,
hsa-miR-6083, hsa-miR-1537-5p, hsa-miR-186-5p, hsa-miR-4329, hsa-miR-4297, hsa-miR-4485-5p, hsa-miR-3613-3p, hsa-miR-4684-5p, hsa-miR-2392, hsa-miR-500a-3p, hsa-miR-3152-3p, hsa-miR-711, hsa-miR-1249-5p, hsa-miR-4524a-3p, hsa-miR-3150b-3p, hsa-miR-6807-5p, hsa-miR-1245b-3p, hsa-miR-149-3p, hsa-miR-5197-5p, hsa-miR-1915-3p, hsa-miR-485-5p, hsa-miR-4506, hsa-miR-6130, hsa-miR-3153, hsa-miR-4257,
hsa-miR-1910-3p, hsa-miR-6501-3p, hsa-miR-609, hsa-miR-588, hsa-miR-6773-3p, hsa-miR-1343-3p, hsa-miR-3663-5p, hsa-miR-5001-5p, hsa-miR-367-3p, hsa-miR-30b-5p, hsa-miR-503-5p, hsa-miR-4695-3p, hsa-let-7i-5p, hsa-miR-5088-3p, hsa-miR-4539, hsa-miR-6817-3p, hsa-miR-122b-3p, hsa-miR-204-3p, hsa-miR-3184-3p, hsa-miR-3672, hsa-miR-548s, hsa-miR-4668-5p, hsa-miR-4327, hsa-miR-6856-3p, hsa-miR-4710,
hsa-miR-21-5p, hsa-miR-202-3p, hsa-miR-922, hsa-miR-4458, hsa-miR-766-3p, hsa-miR-146a-5p, hsa-miR-1296-5p, hsa-miR-10a-5p, hsa-miR-6785-5p, hsa-miR-30d-5p, hsa-miR-3122, hsa-miR-211-5p, hsa-miR-544a, hsa-miR-1273h-5p, hsa-miR-6131, hsa-miR-4279, hsa-miR-106a-3p, hsa-miR-5000-3p, hsa-miR-762, hsa-miR-4692, hsa-miR-6841-3p, hsa-miR-4455, hsa-miR-5690, hsa-miR-3141, hsa-miR-661,
hsa-miR-99b-3p, hsa-miR-1914-5p, hsa-miR-4254, hsa-miR-6868-3p, hsa-miR-3125, hsa-miR-4699-3p, hsa-miR-940, hsa-miR-6729-5p, hsa-miR-6507-5p, hsa-miR-6830-5p, hsa-miR-6780a-3p, hsa-miR-335-5p, hsa-miR-329-3p, hsa-miR-3929, hsa-miR-548aw, hsa-miR-4762-3p, hsa-miR-4646-5p, hsa-miR-3927-3p, hsa-miR-6513-5p, hsa-miR-7977, hsa-miR-32-5p, hsa-miR-4717-5p, hsa-miR-4722-3p, hsa-miR-3179, hsa-miR-6727-3p,
hsa-miR-6737-3p, hsa-miR-6873-3p, hsa-miR-6738-3p, hsa-miR-1827, hsa-let-7c-5p, hsa-miR-6832-5p, hsa-miR-337-3p, hsa-miR-765, hsa-miR-597-3p, hsa-miR-659-3p, hsa-miR-6893-5p, hsa-miR-4764-5p, hsa-let-7a-5p, hsa-miR-196a-5p, hsa-miR-6751-3p, hsa-miR-6134, hsa-miR-6867-3p, hsa-miR-133a-5p, hsa-miR-3199, hsa-miR-3689c, hsa-miR-219b-3p, hsa-miR-4768-3p, hsa-miR-218-1-3p, hsa-miR-3609, hsa-miR-1909-5p,
hsa-miR-6513-3p, hsa-miR-6829-3p, hsa-miR-6764-5p, hsa-miR-6783-3p, hsa-miR-574-5p, hsa-miR-767-5p, hsa-miR-6778-3p, hsa-miR-26b-5p, hsa-miR-6733-3p, hsa-miR-4735-5p, hsa-miR-6514-3p, hsa-miR-4776-5p, hsa-miR-1281, hsa-miR-491-5p, hsa-miR-3187-3p, hsa-miR-142-3p, hsa-miR-96-5p, hsa-miR-6801-3p, hsa-let-7f-5p, hsa-miR-6831-5p, hsa-miR-6836-3p, hsa-miR-3977, hsa-miR-2355-5p, hsa-miR-6771-5p, hsa-miR-660-3p,
hsa-miR-185-3p, hsa-miR-3689b-3p, hsa-miR-363-3p, hsa-miR-6747-3p, hsa-miR-2116-5p, hsa-miR-6720-5p, hsa-miR-22-5p, hsa-miR-5787, hsa-miR-6792-3p, hsa-miR-4685-3p, hsa-miR-6840-3p, hsa-miR-197-3p, hsa-miR-4779, hsa-miR-122-5p, hsa-miR-4677-5p, hsa-miR-4435, hsa-miR-887-5p, hsa-miR-6127, hsa-miR-377-5p, hsa-miR-6856-5p, hsa-miR-192-5p, hsa-miR-7515, hsa-miR-4478, hsa-miR-877-3p, hsa-miR-15b-3p,
hsa-miR-6511a-5p, hsa-miR-6848-3p, hsa-miR-24-3p, hsa-let-7e-5p, hsa-miR-371b-5p, hsa-miR-4781-3p, hsa-miR-4287, hsa-miR-320a-3p, hsa-miR-6129, hsa-miR-6086, hsa-miR-124-3p, hsa-miR-4283, hsa-miR-6799-5p, hsa-miR-4500, hsa-miR-6885-3p, hsa-miR-4284, hsa-miR-3116, hsa-miR-4505, hsa-miR-365b-5p, hsa-miR-4510, hsa-miR-6499-3p, hsa-miR-4325, hsa-miR-4694-5p, hsa-miR-182-3p, hsa-miR-6825-5p,
hsa-miR-4799-5p, hsa-miR-4653-3p
